Organism: Homo sapiens
Source: Harmonizome dataset DISEASES Text-mining Gene-Disease Association Evidence Scores
Set type: disease
Association: gene-disease associations from automated text-mining of biomedical literature
Measurement: association by text-mining

Genes (166):
MAEA, CD79A, MYC, IL6, CD38, THY1, PCSK5, IL11, ZNF185, IL2, PTPRC, ELK3, FMO4, CD5, SCAF4, ITGA5, NCAM1, B2M, CD79B, POU2AF1, IRF4, TUB, MIP, IGLV7-43, CCND1,
TMEM51, SMUG1, IGHV1-2, MAGEC1, CD19, BCL6, ABL1, PNMA6A, IL6R, NLRP4, PAX5, ZNF347, PGM3, CCNB3, ZBTB20, PHYH, CD4, SDC1, CD27, APC2, GPT, RPS3, ZCCHC7, MAGEA4, CD8A,
PRDM1, PAAF1, TNR, LY9, MAGEA12, AICDA, MAF, ENPP3, ITIH3, NUAK1, UNK, HRAS, PPP4C, LYZ, DACH1, CD200, MAGEA10, MAGEA1, CNTN3, CD22, IDH1, MKI67, AGAP2, PDLIM7, DHFR,
ITGA4, TP53, TRIM27, CKS1B, ENPP1, ALB, ZHX2, CASP8, PAPSS1, CD68, KITLG, MAG, ALK, FGFR3, VEGFA, CANX, CLDN6, INA, HLA-B, DNA2, DCAF6, TFRC, TRAC, TFPI, ACP2,
ADAMTS2, NPRL3, CYP2B6, CD9, FN1, SGPL1, NBPF8, OSM, IL12RB2, SPA17, GRIK4, ABHD14A, CTRL, LY6E, CASP14, CD40, ALPG, ALPP, PTPRJ, ALPL, TNF, ANPEP, DPAGT1, STAT3, SNED1,
ITGAL, CTAG2, TGFB1, HSPE1, BCL2, ACP3, BAGE2, MLC1, MDC1, MAGEA3, PPBP, TREH, DUX4L8, LONP1, BCOR, SH2D1A, PREB, GPR15, CDKN2B, LCK, SPI1, MIR93, RAP1A, THEM4, AKAP17A,
CCNE2, IL3, CHMP2A, DUX4L6, MAFB, BIRC3, ASPN, CLTC, BIN1, FOXP1, MIR223, BMP6, MALT1, CNOT1, BIRC5, BCL2L1

Gene set: plasmacytoma
